# Cancer of Urinary Tract

Organism: Homo sapiens
Source: DisGeNET, all sources
Class: Neoplastic Process

Score 0.3 or more (8):
TP53, ATR, CCND1, FHIT, OGG1, SULT1A1, VEGFA, WWOX

Score below 0.1, mostly text-mined (57):
- MSH2 (mutS homolog 2)
- BRCA2 (BRCA2 DNA repair associated)
- DEFB1 (defensin beta 1)
- DNMT1 (DNA methyltransferase 1)
- FGFR3 (fibroblast growth factor receptor 3)
- AGT (angiotensinogen)
- KLK3 (kallikrein related peptidase 3)
- BAX (BCL2 associated X, apoptosis regulator)
- CEACAM5 (CEA cell adhesion molecule 5)
- CEACAM3 (CEA cell adhesion molecule 3)
- CEACAM7 (CEA cell adhesion molecule 7)
- COMT (catechol-O-methyltransferase)
- CTNNB1 (catenin beta 1)
- ACE (angiotensin I converting enzyme)
- DECR1 (2,4-dienoyl-CoA reductase 1)
- NQO1 (NAD(P)H quinone dehydrogenase 1)
- DIO3 (iodothyronine deiodinase 3)
- DPYD (dihydropyrimidine dehydrogenase)
- ERBB2 (erb-b2 receptor tyrosine kinase 2)
- EZH2 (enhancer of zeste 2 polycomb repressive complex 2 subunit)
- FANCA (FA complementation group A)
- LOX (lysyl oxidase)
- MLH1 (mutL homolog 1)
- NBN (nibrin)
- NME1 (NME/NM23 nucleoside diphosphate kinase 1)
- PLAG1 (PLAG1 zinc finger)
- PROS1 (protein S)
- PSG2 (pregnancy specific beta-1-glycoprotein 2)
- REN (renin)
- RREB1 (ras responsive element binding protein 1)
- CXCL12 (C-X-C motif chemokine ligand 12)
- SLC3A2 (solute carrier family 3 member 2)
- SLC5A5 (solute carrier family 5 member 5)
- SOX9 (SRY-box transcription factor 9)
- TCF21 (transcription factor 21)
- THBS1 (thrombospondin 1)
- CRISP2 (cysteine rich secretory protein 2)
- XPC (XPC complex subunit, DNA damage recognition and repair factor)
- SLC7A5 (solute carrier family 7 member 5)
- DLK1 (delta like non-canonical Notch ligand 1)
- NPEPPS (aminopeptidase puromycin sensitive)
- RAPGEF5 (Rap guanine nucleotide exchange factor 5)
- COPS8 (COP9 signalosome subunit 8)
- CHEK2 (checkpoint kinase 2)
- PLA2G15 (phospholipase A2 group XV)
- PCDH17 (protocadherin 17)
- UBIAD1 (UbiA prenyltransferase domain containing 1)
- PSAT1 (phosphoserine aminotransferase 1)
- NLRP2 (NLR family pyrin domain containing 2)
- ACSS2 (acyl-CoA synthetase short chain family member 2)
- SPZ1 (spermatogenic leucine zipper 1)
- ACCS (1-aminocyclopropane-1-carboxylate synthase homolog (inactive))
- SLC39A11 (solute carrier family 39 member 11)
- PRSS55 (serine protease 55)
- MIR146A (microRNA 146a)
- MIR499A (microRNA 499a)
- SCHLAP1 (SWI/SNF complex antagonist associated with prostate cancer 1)

UMLS: C0751571
